thiocyanate methyltransferase activity
Arabidopsis thaliana, Gene Ontology annotations

Catalysis of the reaction: thiocyanate + S-adenosyl-L-methionine = methyl thiocyanate + S-adenosyl-L-homocysteine.

Identifier: GO:0102215
Parent terms: is a methyltransferase activity
Aspect: molecular function
Evidence codes: EXP inferred from experiment; IEA electronic annotation

Genes annotated directly (1):
- HOL1 (HARMLESS TO OZONE LAYER 1): enables, EXP PMID:19419967; IEA
